Gene set: GOBP_INTESTINAL_LIPID_ABSORPTION
Species: Homo sapiens
Database: MSigDB 2026.2.Hs, GO biological process
Description: intestinal lipid absorption
Exact source: GO:0098856

Members (18):
- CEL (carboxyl ester lipase)
- NPC1L1 (NPC1 like intracellular cholesterol transporter 1)
- LPCAT3 (lysophosphatidylcholine acyltransferase 3)
- PRAP1 (proline rich acidic protein 1)
- SOAT2 (sterol O-acyltransferase 2)
- LIMA1 (LIM domain and actin binding 1)
- ABCG8 (ATP binding cassette subfamily G member 8)
- CD36 (CD36 molecule (CD36 blood group))
- LDLR (low density lipoprotein receptor)
- CLDN15 (claudin 15)
- ENPP7 (ectonucleotide pyrophosphatase/phosphodiesterase 7)
- ABCG5 (ATP binding cassette subfamily G member 5)
- CYP8B1 (cytochrome P450 family 8 subfamily B member 1)
- CLDN2 (claudin 2)
- UGCG (UDP-glucose ceramide glucosyltransferase)
- AKR1C1 (aldo-keto reductase family 1 member C1)
- NPC1 (NPC intracellular cholesterol transporter 1)
- FABP2 (fatty acid binding protein 2)
